# endolymphatic duct

Organism: Mus musculus
Source: Alliance of Genome Resources curated wild-type expression
Aspect: anatomical structure

Genes expressed here (25):
- Aldh1a1 (aldehyde dehydrogenase family 1, subfamily A1): (TS22, RNA in situ) PMID:16615129; (TS26, RNA in situ) PMID:15161092; 1 more
- Aldh1a3 (aldehyde dehydrogenase family 1, subfamily A3): (TS22, RNA in situ) PMID:16615129; (TS26, RNA in situ) PMID:16615129; 1 more
- Ca12 (carbonic anhydrase 12): (TS23, RNA in situ) PMID:23233153
- Cd2ap (CD2-associated protein): (TS25, immunohistochemistry) PMID:18177421
- Cxadr (coxsackie virus and adenovirus receptor): (TS23, RNA in situ) PMID:21267068
- Cyp26a1 (cytochrome P450, family 26, subfamily a, polypeptide 1): (TS22, RNA in situ) PMID:16615129; (TS26, RNA in situ) PMID:15161092; 1 more
- Dll1 (delta like canonical Notch ligand 1): (TS25, knock-in reporter) PMID:10473134
- Dll4 (delta like canonical Notch ligand 4): (TS23, knock-in reporter) PMID:15923152
- Dlx5 (distal-less homeobox 5): (TS21, knock-in reporter) PMID:12142028
- Emx2 (empty spiracles homeobox 2): (TS22, RNA in situ) PMID:20152827
- Firre (functional intergenic repeating RNA element): (TS23, RNA in situ) PMID:21267068
- Foxi2 (forkhead box I2): (TS26, RNA in situ) PMID:16289364
- Gclc (glutamate-cysteine ligase, catalytic subunit): (TS23, RNA in situ) PMID:21267068
- Grxcr1 (glutaredoxin, cysteine rich 1): (TS23, RNA in situ) PMID:21267068
- Il33 (interleukin 33): (TS23, RNA in situ) PMID:21267068
- Npr3 (natriuretic peptide receptor 3): (TS23, RNA in situ) PMID:21267068
- Pax2 (paired box 2): (TS21, RNA in situ) PMID:23606270
- Pcdh20 (protocadherin 20): (TS23, RNA in situ) PMID:21267068
- Rdh10 (retinol dehydrogenase 10 (all-trans)): (TS22, RNA in situ) PMID:18399539
- Slc26a4 (solute carrier family 26, member 4): (TS21, RNA in situ) PMID:10449762; (TS23, RNA in situ) PMID:23233153; 2 more
- Slitrk6 (SLIT and NTRK-like family, member 6): (TS23, RNA in situ) PMID:21267068
- Sox10 (SRY (sex determining region Y)-box 10): (TS22, knock-in reporter) PMID:23684581
- Taar5 (trace amine-associated receptor 5): (TS23, RNA in situ) PMID:21267068
- Tbx3 (T-box 3): (TS23, RNA in situ) PMID:21267068
- Tpd52 (tumor protein D52): (TS23, RNA in situ) PMID:21267068

Further genes annotated to more specific terms (1):
- Cyba (cytochrome b-245, alpha polypeptide)

Identifier: EMAPA:18580
Parent terms: part of inner ear
Child terms with annotated genes: endolymphatic duct epithelium (4)
